GO0008603 camp dependent protein kinase regulator activity
Homo sapiens, miEAA, miRWalk GO mature

microRNAs (27):
hsa-miR-324-3p, hsa-miR-98-5p, hsa-miR-1260b, hsa-miR-197-3p, hsa-let-7b-5p, hsa-miR-103a-3p, hsa-miR-877-3p, hsa-miR-125b-5p, hsa-miR-155-5p, hsa-miR-1296-5p, hsa-miR-221-3p, hsa-miR-192-5p, hsa-miR-1-3p, hsa-miR-26b-5p, hsa-miR-215-5p, hsa-miR-590-3p, hsa-miR-148b-3p, hsa-miR-16-5p, hsa-miR-96-5p, hsa-miR-128-3p, hsa-miR-769-3p, hsa-miR-124-3p, hsa-miR-222-3p, hsa-miR-204-5p, hsa-miR-335-5p,
hsa-miR-25-3p, hsa-miR-181a-5p
